hemolytic uremic syndrome, atypical, 8, with rhizomelic short stature
Homo sapiens, GenCC gene-disease validity submissions

Identifier: MONDO:0957495

Genes (1):
- C1GALT1C1 (C1GALT1 specific chaperone 1): limited (x-linked, Ambry Genetics); limited (x-linked, ClinGen) PMID:20439703 PMID:36599939
